regulation of transcription DNA-templated
Homo sapiens, miEAA, miRPathDB GO Biological process mature

microRNAs (256):
hsa-miR-126-3p hsa-miR-3680-3p hsa-miR-6763-5p hsa-miR-3925-3p hsa-miR-376a-3p hsa-miR-181c-5p hsa-miR-452-5p hsa-miR-27b-3p hsa-miR-363-3p hsa-miR-6733-5p hsa-miR-1246 hsa-miR-519a-3p hsa-miR-29b-3p hsa-miR-23a-3p hsa-miR-19b-3p hsa-miR-146a-5p hsa-miR-4509 hsa-miR-519d-3p hsa-miR-141-3p hsa-miR-15a-5p hsa-miR-29c-3p hsa-miR-34a-3p hsa-miR-548ah-3p hsa-miR-301a-3p hsa-miR-770-5p
hsa-miR-1207-5p hsa-miR-215-5p hsa-miR-128-1-5p hsa-miR-548j-3p hsa-miR-326 hsa-miR-367-3p hsa-miR-6800-5p hsa-miR-638 hsa-miR-889-3p hsa-miR-17-3p hsa-miR-184 hsa-miR-15b-5p hsa-miR-18a-5p hsa-miR-30b-5p hsa-miR-507 hsa-miR-331-3p hsa-miR-524-5p hsa-miR-20b-5p hsa-miR-200b-3p hsa-miR-494-3p hsa-miR-519c-3p hsa-miR-4712-5p hsa-miR-19a-3p hsa-miR-212-3p hsa-miR-5681a
hsa-miR-6809-3p hsa-miR-548am-3p hsa-miR-5688 hsa-miR-4763-3p hsa-miR-619-3p hsa-miR-24-3p hsa-miR-6820-5p hsa-let-7f-2-3p hsa-miR-98-5p hsa-miR-376b-3p hsa-miR-144-3p hsa-miR-95-5p hsa-miR-106b-5p hsa-miR-548x-3p hsa-miR-3177-3p hsa-miR-548ah-5p hsa-miR-155-5p hsa-miR-34b-5p hsa-miR-128-3p hsa-miR-491-5p hsa-miR-200c-3p hsa-miR-182-5p hsa-miR-449a hsa-miR-6833-3p hsa-miR-381-3p
hsa-miR-6083 hsa-miR-7159-5p hsa-miR-200a-3p hsa-miR-4666a-3p hsa-miR-4302 hsa-miR-130b-3p hsa-miR-6732-5p hsa-miR-1277-5p hsa-miR-200b-5p hsa-miR-31-5p hsa-miR-92a-3p hsa-miR-548aq-3p hsa-let-7b-5p hsa-miR-101-3p hsa-miR-106a-5p hsa-miR-8085 hsa-miR-138-5p hsa-miR-497-5p hsa-miR-892b hsa-miR-190a-3p hsa-miR-135b-5p hsa-miR-10b-5p hsa-miR-221-3p hsa-miR-25-3p hsa-miR-607
hsa-miR-320c hsa-miR-6739-5p hsa-miR-6512-5p hsa-miR-296-3p hsa-miR-140-5p hsa-miR-206 hsa-miR-6838-5p hsa-miR-92b-3p hsa-miR-541-5p hsa-miR-222-3p hsa-miR-98-3p hsa-miR-6126 hsa-miR-135a-5p hsa-miR-3150a-3p hsa-miR-181d-5p hsa-miR-145-5p hsa-miR-30d-5p hsa-miR-520d-5p hsa-miR-543 hsa-miR-155-3p hsa-miR-5681b hsa-miR-4671-5p hsa-miR-424-5p hsa-let-7a-5p hsa-miR-30c-5p
hsa-miR-107 hsa-miR-1179 hsa-miR-708-5p hsa-miR-4653-5p hsa-miR-1255b-5p hsa-miR-3692-3p hsa-miR-4756-5p hsa-miR-6878-5p hsa-miR-23b-3p hsa-miR-450b-5p hsa-miR-26a-5p hsa-miR-8076 hsa-miR-503-5p hsa-miR-196b-5p hsa-miR-6826-5p hsa-miR-198 hsa-miR-6777-5p hsa-miR-6731-5p hsa-miR-2110 hsa-miR-92a-1-5p hsa-miR-429 hsa-miR-3191-5p hsa-miR-4762-5p hsa-miR-548l hsa-miR-604
hsa-miR-548aj-3p hsa-miR-3175 hsa-miR-199b-5p hsa-miR-21-5p hsa-miR-942-5p hsa-miR-9-5p hsa-miR-202-3p hsa-let-7b-3p hsa-miR-302a-5p hsa-miR-149-5p hsa-miR-93-5p hsa-miR-125b-5p hsa-miR-22-3p hsa-miR-218-5p hsa-miR-1185-2-3p hsa-miR-10a-5p hsa-miR-203a-3p hsa-miR-301b-3p hsa-miR-5692a hsa-miR-6885-5p hsa-miR-6716-3p hsa-miR-9-3p hsa-miR-199a-5p hsa-miR-1343-5p hsa-miR-223-3p
hsa-miR-203a-5p hsa-miR-490-5p hsa-let-7f-1-3p hsa-miR-4761-3p hsa-miR-4804-3p hsa-miR-1185-1-3p hsa-miR-1255a hsa-miR-130a-3p hsa-miR-664a-3p hsa-miR-376c-3p hsa-miR-29a-3p hsa-miR-195-5p hsa-miR-557 hsa-miR-877-5p hsa-miR-186-5p hsa-miR-133b hsa-miR-33a-5p hsa-miR-615-3p hsa-miR-495-3p hsa-miR-4262 hsa-miR-103a-3p hsa-miR-126-5p hsa-miR-185-5p hsa-miR-548at-5p hsa-miR-34a-5p
hsa-miR-486-3p hsa-miR-27a-3p hsa-miR-548ae-3p hsa-miR-519b-3p hsa-miR-488-5p hsa-miR-214-3p hsa-miR-100-5p hsa-miR-454-3p hsa-miR-125a-5p hsa-miR-301a-5p hsa-miR-205-5p hsa-miR-5011-5p hsa-miR-6825-5p hsa-miR-143-3p hsa-miR-410-3p hsa-miR-425-3p hsa-miR-200a-5p hsa-miR-92a-2-5p hsa-miR-3609 hsa-miR-548n hsa-miR-199a-3p hsa-miR-17-5p hsa-miR-2277-5p hsa-miR-3153 hsa-miR-2054
hsa-miR-4325 hsa-miR-6889-5p hsa-miR-4795-3p hsa-miR-181a-5p hsa-miR-300 hsa-miR-605-3p hsa-let-7c-3p hsa-miR-211-5p hsa-miR-153-3p hsa-miR-20a-5p hsa-miR-505-5p hsa-let-7c-5p hsa-miR-1181 hsa-miR-425-5p hsa-miR-378a-3p hsa-let-7a-3p hsa-miR-181b-5p hsa-miR-1257 hsa-miR-148a-3p hsa-miR-320b hsa-miR-329-5p hsa-miR-646 hsa-miR-204-5p hsa-miR-32-5p hsa-miR-4768-5p
hsa-miR-624-3p hsa-miR-744-5p hsa-miR-4720-3p hsa-miR-656-3p hsa-miR-34c-5p hsa-miR-4295
